# diacylglycerol diphosphate phosphatase activity

Organism: Bos taurus
Source: Gene Ontology annotations
Aspect: molecular function
Evidence codes: IEA electronic annotation

Catalysis of the reaction: a 1,2-diacyl-sn-glycerol 3-diphosphate + H2O = a 1,2-diacyl-sn-glycerol 3-phosphate + phosphate.

Genes annotated directly (3):
- PLPP5 (phospholipid phosphatase 5): enables, IEA
- PLPP1 (phospholipid phosphatase 1): enables, IEA
- PLPP4 (phospholipid phosphatase 4): enables, IEA

Identifier: GO:0000810
Synonyms: DGPP phosphatase activity; DGPP phosphohydrolase activity; diacylglycerol pyrophosphate phosphatase activity
Parent terms: is a pyrophosphatase activity
